SLC27A4 (Homo sapiens): relations recorded in MSigDB transcription factor motif sets

SLC27A4 has its expression controlled by CDC5L; ESRRA; LEF1; POU3F1.